Organism: Xenopus tropicalis
Source: Alliance of Genome Resources disease annotations
Evidence codes: IEA electronic annotation

Associated genes (1):
- tnf (tumor necrosis factor): implicated via orthology, IEA based on TNF (Hsa)

Disease: farmer's lung
An extrinsic allergic alveolitis which is induced by the inhalation of spores (Aspergillus sp and thermophilic actinomycetes) in dust from moldy hay or straw. It is characterized by sudden onset, fever, cough, expectoration, and breathlessness.
Identifier: DOID:14453
Synonyms: farmer's lungs; farmer lung; farmers lung
Parent terms: is a extrinsic allergic alveolitis; is a Agricultural Workers' Diseases
